Organism: Xenopus tropicalis
Source: Gene Ontology annotations
Aspect: biological process
Evidence codes: ISS sequence or structural similarity

Genes annotated directly (1):
- trmt10c: acts upstream of or within, ISS

Further genes annotated to more specific terms (7):
cdk5rap1, gtpbp3, mto1, prorp, trmt5, trmu, trnt1

GO term: mitochondrial tRNA processing
The process in which a pre-tRNA molecule is converted to a mature tRNA, ready for addition of an aminoacyl group, in the mitochondrion.
Identifier: GO:0090646
Parent terms: is a mitochondrial RNA metabolic process; is a mitochondrial RNA processing; is a tRNA processing
Child terms with annotated genes: mitochondrial tRNA modification (5); mitochondrial tRNA 5'-end processing (2); mitochondrial tRNA 3'-end processing (1)
